regulation of gliogenesis
Mus musculus, miEAA, miRPathDB GO Biological process mature

microRNAs (2):
mmu-miR-568, mmu-miR-1948-3p
